Organism: Homo sapiens
Source: Harmonizome dataset HMDB Metabolites of Enzymes
Set type: metabolite
Association: protein-metabolite associations by manual literature curation
Measurement: association by literature curation

Genes (34):
PNLIPRP2, CEL, PNLIP, MOGAT2, CPT1A, PNPLA3, CPT1B, PNLIPRP1, SLC27A1, CES1, P4HB, MGLL, APOC3, CETP, APOA5, APOA4, LPL, LIPF, DGAT2, APOB, APOA1, MTTP, CD36, LIPA, LIPG,
PLB1, LIPE, LIPC, MOGAT1, CPT2, DGAT1, MOGAT3, APOE, PNPLA4

Set: TG(20:2n6/18:0/22:4(7Z,10Z,13Z,16Z))
Link: http://www.hmdb.ca/metabolites/HMDB53307
